# Parathyroid Adenoma

Organism: Homo sapiens
Source: DisGeNET, curated associations
Class: Neoplastic Process

Associated genes (4):
- CDC73 (cell division cycle 73): score 0.70; CGI, CTD; 0 papers
- MEN1 (menin 1): score 0.50; CGI; 0 papers
- CDKN1B (cyclin dependent kinase inhibitor 1B): score 0.44; CGI; 0 papers
- CTNNB1 (catenin beta 1): score 0.37; CGI; 0 papers

UMLS: C0262587
